GO term: dorsal root ganglion development
Species: Homo sapiens
Database: Gene Ontology annotations
Description: The process whose specific outcome is the progression of a dorsal root ganglion over time, from its formation to the mature structure.
Identifier: GO:1990791
Synonyms: DRG development
Parent terms: is a ganglion development
Child terms with annotated genes: dorsal root ganglion morphogenesis (2)
Aspect: biological process
Evidence codes: IDA direct assay; IEA electronic annotation; ISS sequence or structural similarity

Genes annotated directly (5):
- CTNNB1 (catenin beta 1): involved in, IEA
- POU4F2 (POU class 4 homeobox 2): involved in, ISS; IEA
- RGS4 (regulator of G protein signaling 4): involved in, IEA
- TUBB3 (tubulin beta 3 class III): involved in, IDA PMID:28483977
- UNC5C (unc-5 netrin receptor C): involved in, IDA PMID:28483977

Further genes annotated to more specific terms (2):
- NRP2 (neuropilin 2)
- NRP1 (neuropilin 1)
